disaccharide binding (GO:0048030)
Homo sapiens, miEAA, GO Annotations indirect mature

microRNAs (2):
hsa-miR-335-5p, hsa-miR-22-3p
